# vasculogenesis

Organism: Homo sapiens
Source: Harmonizome dataset GO Biological Process Annotations 2015
Set type: biological process

The differentiation of endothelial cells from progenitor cells during blood vessel development, and the de novo formation of blood vessels and tubes. (Gene Ontology, GO_0001570)

Genes (64):
- ACKR3 (atypical chemokine receptor 3)
- ADM (adrenomedullin)
- AGGF1 (angiogenic factor with G-patch and FHA domains 1)
- AMOT (angiomotin)
- CAV1 (caveolin 1)
- CCM2 (CCM2 scaffold protein)
- CITED1 (Cbp/p300 interacting transactivator with ED-rich tail 1)
- CRIPTO (cripto, EGF-CFC family member)
- CTNNB1 (catenin beta 1)
- CUL7 (cullin 7)
- EGFL7 (EGF like domain multiple 7)
- ENG (endoglin)
- EPHA2 (EPH receptor A2)
- FBXW7 (F-box and WD repeat domain containing 7)
- FOXF1 (forkhead box F1)
- FOXM1 (forkhead box M1)
- FZD4 (frizzled class receptor 4)
- GDF2 (growth differentiation factor 2)
- GJC1 (gap junction protein gamma 1)
- GLMN (glomulin)
- HAS2 (hyaluronan synthase 2)
- HDAC7 (histone deacetylase 7)
- HEG1 (heart development protein with EGF like domains 1)
- HEY1 (hes related family bHLH transcription factor with YRPW motif 1)
- HEY2 (hes related family bHLH transcription factor with YRPW motif 2)
- HHEX (hematopoietically expressed homeobox)
- HOXA13 (homeobox A13)
- JUNB (JunB proto-oncogene, AP-1 transcription factor subunit)
- KDR (kinase insert domain receptor)
- MYO1E (myosin IE)
- MYOCD (myocardin)
- NKX2-5 (NK2 homeobox 5)
- NOTCH1 (notch receptor 1)
- NTRK2 (neurotrophic receptor tyrosine kinase 2)
- PAXIP1 (PAX interacting protein 1)
- PITX2 (paired like homeodomain 2)
- PTK2 (protein tyrosine kinase 2)
- PTPRJ (protein tyrosine phosphatase receptor type J)
- QKI (QKI, KH domain containing RNA binding)
- RAMP2 (receptor activity modifying protein 2)
- RASA1 (RAS p21 protein activator 1)
- RASIP1 (Ras interacting protein 1)
- SGPL1 (sphingosine-1-phosphate lyase 1)
- SHH (sonic hedgehog signaling molecule)
- SMARCA4 (SWI/SNF related BAF chromatin remodeling complex subunit ATPase 4)
- SMO (smoothened, frizzled class receptor)
- SOX17 (SRY-box transcription factor 17)
- SOX18 (SRY-box transcription factor 18)
- TBXT (T-box transcription factor T)
- TEAD2 (TEA domain transcription factor 2)
- TGFBR2 (transforming growth factor beta receptor 2)
- TIE1 (tyrosine kinase with immunoglobulin like and EGF like domains 1)
- TIPARP (TCDD inducible poly(ADP-ribose) polymerase)
- TMEM100 (transmembrane protein 100)
- TNNI3 (troponin I3, cardiac type)
- VEGFA (vascular endothelial growth factor A)
- WARS2 (tryptophanyl tRNA synthetase 2, mitochondrial)
- WNT7A (Wnt family member 7A)
- WNT7B (Wnt family member 7B)
- WT1 (WT1 transcription factor)
- YAP1 (Yes1 associated transcriptional regulator)
- ZFP36L1 (ZFP36 like 1 zinc finger CCCH-type)
- ZFPM2 (zinc finger protein, FOG family member 2)
- ZMIZ1 (zinc finger MIZ-type containing 1)

Link: http://amigo.geneontology.org/amigo/term/GO:0001570
